Organism: Homo sapiens
Source: DisGeNET, all sources
Class: Disease or Syndrome

Score 0.3 or more (1):
MYH7

Score below 0.1, mostly text-mined (6):
- MYH14 (myosin heavy chain 14)
- ACTB (actin beta)
- TPM2 (tropomyosin 2)
- TRIM54 (tripartite motif containing 54)
- SELENON (selenoprotein N)
- TRIM63 (tripartite motif containing 63)

Disease: MYOPATHY, MYOSIN STORAGE (disorder)
UMLS: C1842160
